lung disease
Homo sapiens, Harmonizome dataset DISEASES Text-mining Gene-Disease Association Evidence Scores

A lower respiratory tract disease in which the function of the lungs is adversely affected by narrowing or blockage of the airways resulting in poor air flow, a loss of elasticity in the lungs that produces a decrease in the total volume of air that the lungs are able to hold, and clotting, scarring, or inflammation of the blood vessels that affect the ability of the lungs to take up oxygen and to release carbon dioxide. (Human Disease Ontology, DOID_850)

Set type: disease
Association: gene-disease associations from automated text-mining of biomedical literature
Measurement: association by text-mining

Genes (2847):
CD4, RNASE3, TNF, ALB, MS4A2, IL5, CXCL8, CRP, ELANE, TGFB1, CSF2, IL1B, IL13, IL4, PDE4A, SFTPC, CD79A, ADRB2, MPO, SFTPB, SFTPD, FLNC, STAT6, ADAM33, ICAM1,
CFTR, ACE, IL6, TSLP, EPX, CCL11, MUC5B, FN1, MMP9, MUC1, TAC1, CCR3, TLR4, SCGB1A1, CCL2, NR3C1, SERPINA1, C5AR1, MMP12, SOD2, ALOX5, CXCL10, CCL3, PCLAF, TLR2,
ITGAM, KNG1, LTC4S, ABCA3, IL10, ATP12A, PTGDS, ATP4A, GATA3, CCL17, TIMP1, ORMDL3, FOXP3, NPS, CCL13, POMC, IL4R, CAT, CYSLTR2, CYSLTR1, PTGDR2, NEUROD1, CXCR2, VCAM1, PROS2P,
TSPO, RNASE2, TACR2, EDN1, F2, TBX21, TSC2, CCL5, CLCA1, IL2, TF, CHIA, CCL22, CXCL1, MMP2, IL9, HDAC2, PLA2G1B, CCN2, GPX1, IL1A, HRH1, MYD88, GPX4, F3,
IL2RA, TREM1, FTH1, FTL, GPX5, CD86, HLA-C, SMAD2, NPSR1, LYZ, CCR5, JUN, SLPI, IL33R, GSTM1, IL17A, FLG, HMOX1, HBA2, CCL24, SELL, CXCR3, DECR1, TLR3, EGFR,
MMP1, MTOR, CMA1, NPPA, SFTPA1, TLR9, GSTP1, PHF11, SERPINE1, INS, AQP5, TNFRSF1B, NFKBIA, PTGS2, SERPINC1, LEP, LTB4R, ITGA4, TACR1, PLG, ALPL, GSTA1, ALPG, ALPP, CD69,
GSTA2, GSTA3, CTSG, GSTA4, SMAD3, LTF, NOS2, CD68, SELE, HTRA3, HMGB1, DPP10, CXCL5, NELFCD, CXCR1, FCER2, CD34, VIP, CCR2, CASP3, MYLK, FAM13A, PPCS, GSDMB, DHPS,
PIK3C2A, PRTN3, GSTT4, GSTT1, EPHX1, PI3, SERPINH1, FGF7, CXCL9, AGER, PER1, IL1RN, TNFRSF1A, CD19, CD80, CLNK, PTGDR, CCL18, SFTPA2, PTAFR, CCL26, F2RL1, HRH4, RETNLB, STAT1,
IL33, HPS1, STAT3, VEGFA, TNC, CD40LG, IL18, MMP8, CTLA4, CALCA, TTN, AKT1, ITGAL, PPARG, THBD, CD40, TBXA2R, FCER1A, TLR7, NOS3, TLR5, CARD17P, SELP, TRPV1, NGF,
IL18R1, CD276, GOT2, MAPK14, CXCL2, TEF, HPR, HP, AVP, CYCS, EDNRA, CCR8, CCL7, DNAH8, CRLF2, PLA2G10, MED28, FASLG, DNASE1, ADA, PGF, GOT1, IGF1, ADCY2, SOD3,
SLC5A5, LTA, PDE4D, LARS1, SLC34A2, BCHE, SYK, ANXA5, PDC, GRP, CCL20, IL16, MLX, CABIN1, ADAM8, MME, IFNG, SUMF2, TIMP2, MMP7, CP, NKX2-1, PER2, MAPK8, HARS1,
SMAD7, LY96, MIF, CAV1, SCGB3A2, IFNA1, CD44, FGF2, NFE2L2, PTGS1, PLA2G2A, HLA-DPB1, PRRC2A, CHI3L1, CXCL11, HSF4, PTPRN2, GC, HHIP, GUSB, TPT1, TTR, CCL4, PDGFB, MGAM,
LTA4H, SMUG1, MRC1, ACE2, PLAT, OR4F29, PPBP, LBP, S100A8, A1BG, CHRNA3, HRH2, ADO, CSAD, LOX, SERPINB1, PRF1, NDUFS4, PDZD11, ARG1, PLAU, CDH1, PDCL, CCR1, GAA,
CDIPT, IRAK3, NOD1, C3AR1, VCAN, OR10T2, MBTPS1, HSPA4, IL3, AHR, BGLAP, SLC5A8, TRPA1, HLA-A, CAMP, HDAC9, MPIG6B, SERPINE2, DCN, WAPL, TLR6, CSN1S1, GZMB, ITK, NLRP3,
IL5RA, HLA-DRB1, SIGLEC8, HSPD1, CHIT1, SRC, BPI, PPP1R12A, VWF, TLR1, CPN1, IDO1, CD1D, S100A9, CCR7, ALOX5AP, TNFSF4, IARS1, CXCL12, CTSS, ANGPT1, RDH11, TXN, BTNL2, FOS,
CR1, KAT8, REN, LAG3, CCL8, ACTG1, DNTT, BDNF, TSC1, HNMT, SPP1, RELA, ADH5, PTGER4, TFPI, ACTB, COL1A2, PPIG, TLR10, ADM, MINDY3, SOCS3, SPINK5, ITGB2, SELPLG,
BTK, GYPA, IGHMBP2, CREB1, MMP14, GGT1, C3, CSF3, CHRM3, PIGR, TGFB2, GSTCD, GSR, NCAM1, PSMC6, CCL1, EGR1, ANGPT2, YBX2, COX5A, RAC3, FGF10, TIMD4, PCNA, RAC1,
IL17RB, ZPBP2, TP53, PARP1, AREG, DHFR, MUC2, B2M, TERT, F8, GCLC, CYP1A1, GAPDH, MB, IKBKB, RIGI, TNNT2, CILK1, PDE4B, PDE5A, ELN, HPS4, ACHE, CPA3, OR10K2,
LRBA, BGN, ARRB2, CD63, AARS1, ACP3, CSF2RA, AAAS, ENO2, FOXA2, PFN4, LCK, HBA1, PFN2, HLA-B, LAP3, SEBOX, HSH2D, TPM1, GLCCI1, ITGAE, FGF1, DERL1, CALM3, CALM2,
DEFB1, CHRNA5, MEFV, CDKN2A, MBL2, NCF4, LRSAM1, LBR, CALM1, NOD2, CCR6, OCLN, ALOX15, AQP1, STAT4, PLA2G4A, MARCKS, ERAS, IL7R, PFN1, GSDMA, NDUFS7, NOS1, CD1C, ESAM,
TJP1, TFRC, ADRA1D, NPR1, SCNN1B, BBS2, NFAT5, IRF3, NPPB, BAX, HAND1, ALK, THSD4, CTSC, LGALS3, FXYD1, NPW, GUCY2C, PF4, HLA-G, HPS3, CX3CL1, MAPK3, ANK1, MMP3,
SCNN1A, PDE7A, CYP1A2, SMOX, IRF1, FLT1, RETN, CD83, SCARB2, IL1R1, HSPG2, TBXAS1, IREB2, GPANK1, FLNA, HPGDS, CASP8, AGFG2, F7, SST, HBEGF, PEF1, PPL, VDR, ITGA2,
CFP, ZNF12, IL17RC, CHRM2, LCN2, ETV3, TLR8, CPA4, ADORA2B, TRPV4, CS, LYN, THY1, SIGLEC14, ITGB6, PPP1R14A, NAAA, HMGCR, PPP6R2, HIF1A, CDH5, NOX4, CYP3A4, ANXA1, HFE,
TGFB3, CRH, VEGFD, ACTA1, PTGES, IL13RA1, RPS6KA5, LPO, HTR4, PTH, DENND1B, TRH, TOB1, RAG1, TCHH, CREM, TNFRSF14, OR10R2, FPR2, NHS, TFF2, B3GAT1, DPT, CX3CR1, IL32,
FOXJ1, WASHC2C, PCDH1, FBXO8, CXCR4, FCGR2A, ADORA3, TNNI3, SIRT1, CD36, CDIP1, COPB1, NLRC4, F9, GHRL, RNASEH2A, JAK2, PER3, SOCS5, DEFB4A, CTSB, MARCO, TRIM37, CDAN1, PAOX,
NOTCH1, KLK15, NPEPPS, CSF2RB, EPHA4, YME1L1, PIK3CG, ARRB1, LGALS9, NFKBIB, ACO2, SLC6A11, IFNB1, KEAP1, GZMA, NTF3, SRF, MASP2, IFNL1, IL17F, CD38, GSN, S100A12, TGFBR1, RHEB,
SCARB1, PIDD1, POLB, TMEM154, KLK1, C4A, KLKB1, HLA-DMA, PRDX1, PPP6R3, FBXO32, INTS12, CLC, KRT19, RORA, ICAM3, MMP25, AKR7A3, DHRS2, GLB1, KL, SPDEF, IFNGR1, PTGIR, TRPM8,
SLC35E2B, TNFRSF18, ORM1, FBLL1, HDC, NR4A1, MRPL49, EIF2AK3, GPR35, CHRNA4, ADORA2A, CADM1, SLC7A7, HLA-DRB4, THEM4, CAV2, SPHK1, SMAD4, LTBP4, CISH, VIM, IL12B, PDCD1LG2, TGFBR2, CD209,
CCND1, CCL4L1, BPIFA1, NR1I2, CRHR1, GPR162, CD5, ICOSLG, SERPINF2, FBXW2, CCL21, CD59, IRAK2, GGT2P, MMP13, KSR1, SEC14L3, IL31, HSP90AA1, PDZK1IP1, ITLN2, IRF7, HLA-DQB3, G6PD, NTS,
AZU1, HPS5, REXO1L1P, HRAS, AP3B1, SH3BP5, GPR68, FOXF1, CCL19, JAK1, GOSR2, GCG, MSTN, CD9, NADK, FPR1, LTB4R2, POLK, PKDCC, WDFY2, PLA2G7, CCL4L2, HLA-DQA1, KCNN4, ADAM17,
IGFBP3, OR10K1, STIM1, AMY2A, SPRR2B, NDUFS2, ADORA1, KMT2A, RAG2, CARTPT, DNAI1, CD33, CCL15, FBXL20, KRT75, SAA1, SLC26A4, CD163, F5, SLC25A18, FKBP4, ANG, MUC7, SETDB2, SH2D1A,
NCR3, WNT7B, GLS2, TNFSF13B, TRIM21, SP3, PTGER2, CKLF, C5, PDE4C, CCDC38, DNAI2, SLC25A16, FOSL1, GSTO2, KRT18, HLA-DRB5, TOP1, MX1, DBH, MICA, GGACT, FBN1, IMPACT, IL2RB,
INPP5D, IGHE, CD27, FKBP5, RPS6KB1, DPEP1, CYP2E1, KCNMA1, ADRB1, CYBB, FUT4, EED, ORAI1, ADSL, APOA1, KITLG, MAD2L2, IGLV2-14, FYN, RAC2, CLDN5, PRSS21, MAP2K3, SIGIRR, SLC10A1,
CD248, INTS11, ESR1, CLCA2, CYP2D6, COL6A5, CHRM1, ACOT13, AADACL3, TARS1, MGP, NPY, LPCAT1, HBE1, PPT1, TOLLIP, TARS2, P2RY2, ATAD3A, ADAT3, TIMP3, GNLY, AGR3, FXYD5, MGST1,
PPARA, BANF1, CXCL6, MED27, MAP1LC3B, CTRL, OAT, ARG2, COPA, TNFSF10, GARS1, CLCA4, DUOX2, IPO13, XCL1, MYLK3, PTGER3, SCNN1G, LTB, PDGFRA, RLN1, STYK1, S1PR1, PC, KAT5,
MYRF, SEMA7A, OSM, DLL1, TES, EDNRB, POSTN, CYP2D7, DUOX1, FLCN, LDHC, JAK3, SNRNP70, BDKRB2, IL9R, ANKRD42, COL1A1, LATS2, HHAT, BMPR2, ENO1, IFIH1, IRF4, HLA-DQB1, FUT2,
PROS1, HBB, TOP3A, LST1, F2R, ABCC1, NOX1, CD6, SCRT1, NTF4, PTEN, LPAR2, SLC11A1, CPB1, WRAP73, CDSN, CEACAM8, CAPS, PTPRC, HAND2, HPS6, DNAH11, ENPP2, MMD, TINF2,
LAT, CFB, DEFA1B, TP63, DEFA1, CYGB, CTSL, MTHFR, DKC1, HADHA, POMP, OR2AG1, PPARGC1B, ANO1, EGLN2, DUOXA1, CMKLR1, LIG3, IFNL2, TNFRSF25, P2RX7, ANKRD49, ZNF71, FST, RENBP,
CD48, SERPINB3, SERPINB2, RAPGEF3, MMP10, TPSD1, YY1, IL22, ZBTB32, C11orf40, ZHX2, CHRNB4, MAP2K1, GSTM2, HYAL2, TIRAP, NAMPT, AIRE, LCN1, APPL1, CLEC7A, SMPD1, PHF20, PIK3CD, PIM2,
H3-3B, H3-3A, CPB2, MAEA, SOCS1, ABO, FBL, TAGLN, IL6R, REL, ARPP21, SFTA3, RERE, IL15, FCN2, EDA, PRSS30P, EHF, OXER1, PLA2G2D, EBI3, SNRPD1, LGALS14, H3-7, S1PR3,
KIDINS220, ZNF83, IL19, LEPR, RAD50, CCN4, SMTNL1, AGR2, ELMOD2, TSC22D3, COL26A1, KCNK2, TYK2, IL36G, RLN3, CLDN18, LAMP1, HES5, ITGB8, F12, PCYT1B, KDR, UROD, LTBP1, FGD1,
CASP9, SRI, XBP1, CYBA, IL23A, CDKN1A, S1PR2, ELP1, TNS1, IGLV2-8, BCL2L1, MARS1, TACR3, SLC25A20, BATF2, NEDD4L, CCR4, DYNLRB1, TMEM51, C1orf167, DCLK3, ZNF17, IFNA2, FTSJ1, PRKD1,
MIR21, PLCH2, CLDN4, OR6B2, IL12RB1, LRRC32, AGTR1, CLDN7, IFI30, CCL27, FABP9, CREBBP, NGFR, IRAK4, DOCK8, ATF6, CHPT1, APOE, AFP, HBD, CBS, EPCAM, A2M, GNB1, DDR1,
PTPN11, SERPINB6, GSTM3, PIM3, ARHGAP35, MYOD1, ACKR5, PFKM, DAND5, HDAC1, AGT, S100A4, PIK3CB, EEIG1, PLAUR, CST3, HSPA1A, AOPEP, CLDN1, MGST3, CYLD, NCF1, TMEM45A, TRPC7, PNMT,
HSPA1L, MUC4, DSG3, MGST2, GCLM, GFRA4, THBS1, SNAI1, CD226, H4C3, H4C2, H4C1, H4C6, H4C5, H4C4, H4C12, H4C11, H4C9, H4C8, H4C15, IFNAR2, LEFTY1, H4C14, H4C13, H4C16,
FAM111B, CPM, SPI1, LDHA, NCBP1, NDUFS3, PHF14, OSTC, OR10Z1, ZSCAN16, SMIM7, CD7, CALCR, RAB3C, IVL, TLE4, GPX2, FBLN5, DAXX, FOXA3, NFKB1, ST20, LSR, NAA50, CORT,
IRAK1, TPSG1, SHH, PTGER1, LIPF, CD200, GCSH, RGS5, DMD, PTHLH, IFNGR2, EPHX2, KLK3, FICD, CHRFAM7A, SERPINA2, HADHB, AIM2, CD55, CXCR6, SERPING1, NT5DC1, RASGRP4, BMP4, XKR3,
EBF1, BLMH, IGFBP2, CASR, TEK, OAZ1, ALOX12, MAPK9, DDC, PLPP6, TG, COL3A1, KLRB1, MUCL1, PTPA, MLANA, SRMS, SART1, SLC17A5, P2RY6, PTP4A1, MCM8, LOXL1, ETFA, DNAH5,
PKM, IFITM3, PEPD, CDC42EP5, CYP2R1, RAB27A, CLPP, HMOX2, IGLV5-48, B4GALT5, GLRA1, TFF3, LRPAP1, LDHAL6A, CYP2B6, SLC7A6, FCGR2B, NOP10, EEA1, COL18A1, DNM1, IRF6, CSN3, TRPC1, PTCH1,
HAS1, RAB3D, SPATA9, SERPINA4, SLIT1, ARHGEF38, ORMDL2, LUM, CFAP74, GAST, POLDIP3, LDHB, TMEM38A, CENPS, OXR1, DUSP1, BATF, ADIPOR1, HAS2, SPRY1, FARSB, TRAF6, MUCL3, CDHR3, UBQLN4,
CACNG6, FAM181A, ANKEF1, SMAP2, VIPR1, FGF9, PDPN, ICAM2, SARS1, EZR, MINK1, RPS6, CELA3B, HLA-DQA2, FCF1, MX2, ERBB2, KLK8, HGS, CFL1, IRF5, CA4, HAMP, CD52, CCL25,
PRDX5, PDGFRB, CXCL3, SELENON, NHP2, GPX3, PARP14, CYP2A6, ARHGEF16, SULT2A1, EVPL, IGHG2, ITGB3, ATM, SPSB1, B3GAT3, CCL16, PDGFA, OPRM1, NDST1, MYH11, GATA2, PLCB1, ITGA2B, ODAD4,
CYFIP2, BPIFB1, RAP1GAP2, GLRA4, CCDC69, SIK1, SKIDA1, SLC22A15, ZSCAN31, FAM120A, PNOC, XYLT1, NVL, CDC42EP2, SLC5A7, ANXA2, ADGRA1, RAB38, CALD1, ESPN, COPG1, CTH, DCT, SLC26A9, ADSS2,
CPVL, CST4, ITGB7, USF2, RPL32, PPP1R12B, CTSK, ADAM19, VEGFC, CHGA, MET, CRYZ, ELP2, CANX, NEB, S100B, ZFPM1, FFAR2, IL7, HSP90AB1, HPX, RPIA, MSLN, TJP2, MAP3K7,
KCNAB2, ACOT7, RIPK2, PROCR, ARL6IP5, PSMD3, SSH1, VCL, CDKN1C, GLS, CORO1A, HADH, TGM2, ADAM10, GGTLC2, LGALS7, KEL, LGALS1, PDE4DIP, DSG1, INPP4A, ADCY9, IL11, RARS1, RGMA,
DSCR4, CD207, FCGR1BP, ZFP30, DDIT3, BLOC1S6, TAF8, PROM1, BSG, MID2, SMPD3, HCK, FBXO17, CALR, IGLV3-9, FBN2, ACSL3, LRRC38, MCAM, AMD1, MLN, DCBLD2, NFYC, LIPE, RACK1,
SCP2, NMUR1, UBA52, GAN, PDZD4, SPTA1, C1QBP, PIGA, KRAS, TPSAB1, GLE1, ITIH4, MECP2, FIP1L1, GGT5, FBXO3, MAP3K5, IKZF3, UTS2, GPR135, CLEC4M, NDUFB9, PGRMC1, ORMDL1, TNFRSF4,
PON1, MAF, CD46, NDUFA5, TRIM24, DPP4, AICDA, SERPINA6, ATP2A1, ADIPOR2, CTSE, HDAC4, PSMA2, PRL, MGME1, OR52J3, PRR5L, ARMCX5, NFATC2, PROC, PHF1, TMEM11, NMUR2, AVPR2, TRPM2,
PTPRD, LIPT1, UBE3C, SRY, IGLL5, PTPN3, AQP4, BTLA, ALDH2, ANPEP, DSP, KRT8, TUBA1B, BRD2, SPHK2, SMPD2, RORC, APP, CACNA1G, HMGA2, SRR, EPRS1, OPRK1, NT5E, FBXL2,
MMP23B, NCF1C, PID1, TADA3, TPM3, CLCN6, CA2, PSMD2, PGM1, ADAMTS12, RAB4B, HABP2, AMBP, STK40, ZNF77, MTM1, NRAS, IGHG1, UNG, ZKSCAN8, MAVS, RARRES2, KLRK1, TNFSF8, MYO1D,
ITLN1, CYP1B1, PTER, MARK3, CEBPB, LDLR, MAGEC3, SUOX, SPG7, PIN1, CYP2C9, LRP5, AKR1B1, LAX1, CFDP1, SRPX2, SERPINA7, NAT2, SCO2, KLF6, IFIT1, MYOG, NOX3, GSTO1, SMAD6,
FOXP2, ATP6AP1, POLI, PHB2, IL10RA, CXCL13, SERPINA3, ACKR1, BCL2, RUNX3, FCMR, CTSD, NLRC5, FGFBP2, SP1, TMPRSS11D, CD72, CCDC40, PGR, ITGB4, LACTB, IFRD1, SEPTIN1, PHGDH, B3GNT3,
MNT, SIX2, BDKRB1, CDH26, PNP, SYTL3, LDHAL6B, FCGR1A, EEF1AKMT1, WDR11, ARHGEF12, KLHL27, EIF2AK4, IFNAR1, PPY, TARDBP, DLD, FOSL2, SP6, ECI1, SRXN1, STN1, HELLS, ACTA2, PM20D1,
RHCE, CDH2, MAPK1, SLC6A4, CTNNA3, KCNE4, GNAS, GPR65, PARP15, RHO, WNT10A, NR1D2, TPH1, EMILIN1, DEFB104B, PERP, MIR146A, BLOC1S4, FARS2, MSN, TNFRSF21, MDK, RNASE1, TPI1, SDHAF3,
RFNG, ATIC, CELA2B, KGD4, LELP1, POM121L2, NNMT, FER, GNRH1, POLR3G, NIBAN1, CD3G, EPGN, COMT, NDUFAB1, DEFA3, PLXNC1, PELI1, VASP, ECE1, LYVE1, ITGB5, BECN1, NHERF1, CNKSR3,
TFCP2, GYPC, P2RY12, ZNHIT6, NOVA2, RER1, HOXB5, CLPB, OPTN, BACH2, ACP1, XRCC5, CRISPLD2, PRAMEF12, TOMM5, CYBRD1, CTSH, LCLAT1, SPPL2C, ART5, IFNA5, SEC23B, MDGA2, EAPP, SHE,
FHOD1, SLC7A2, ARPC3, WNT3A, AEBP1, JCHAIN, ART1, HS6ST2, SLC7A1, PLA2G4D, ICOS, ART3, LANCL2, ARID3A, LPAR4, FOXD3, ACRV1, MRPL13, LY75, RGS14, MPHOSPH9, ZNF33A, MRTFA, ZNF467, POPDC3,
NT5C3A, UNC119, ATP6V1D, S100A6, CEND1, RGS3, PROX1, ACO1, KIF18A, OGG1, CLEC3B, FGF23, LPAR1, ALYREF, VASN, SLC9A2, CXCL17, TSR1, OR13H1, ADAP2, BTNL8, BTNL3, HS6ST1, ARHGAP24, PFDN4,
PI15, FILIP1, ING4, SLC9A5, CD3D, OR7E87P, MUC3A, SLC9A9, IGFBP5, CLDN3, SLC5A4, SLC40A1, SLC12A1, SLAMF6, MAN1C1, SLC34A1, FMO5, TOMM40, MS4A3, RAB9A, MAPK4, FANK1, CLTA, PLEKHG5, COMMD10,
SLC7A4, GRHL2, FUT8, LRFN1, PABPN1, OR1A1, IL22RA2, IL36B, CSHL1, AMY1C, AMY1A, AMY1B, CDH12, DUSP3, SNRPF, PCDHGC3, FMO1, TNKS2, DCLRE1C, LILRA6, LRFN2, CRISPLD1, IL27RA, TCERG1, AGO1,
PTBP3, KCNK18, SESN2, ADAM2, TMX1, HEPH, AMOTL1, WRNIP1, SEMA6C, LPCAT3, PPAN, ABR, CRTAM, H2AC20, H2AC18, H2AC19, PLA2G4C, CAPG, TAF1, ABCE1, HJV, FMO4, CD151, MAPK6, ERCC8,
SAA4, RGS2, PHC3, BTNL9, IL1R2, FMO2, GZMK, PHF5A, MED26, RGN, SIX1, MGAT5B, POFUT1, N4BP2, ART4, DNAJC1, SIGLEC7, DSPP, REXO2, MAP2K5, AOAH, PITX1, SHF, EFEMP2, PPT2,
CD14, KIN, ZNF101, RFFL, HNRNPA3, IFT81, SLC39A14, PACSIN1, BOLL, GSX1, WIPF2, F2RL3, ADAMDEC1, PNMA1, KLHL17, TPPP2, OXTR, MMADHC, ASIC2, FOLH1, ROMO1, HLA-DPA1, DTNA, NPC2, GSX2,
UBQLN3, CLEC3A, GATA6, CYP20A1, IFI44, CLEC2B, BICD1, OAS1, CLEC4D, AP2M1, USO1, RICTOR, WDR5, MAFB, ACTR1B, KLHL20, COMMD7, MIR210, PTK2, CYP4V2, PIH2, WBP2, UROS, IFT80, PRPSAP1,
CLEC10A, ARSD, MACF1, MID1, SYNPO2, HECA, MIR187, MYO5C, DNAAF2, TPM4, SAP18, ACAP3, MRAP, USP4, USB1, BANF2, COPS2, IGKV1D-42, CRIP1, CWC15, CHKA, HAT1, TGFBR3, ADGRF5, FBXO44,
SLC15A2, HAVCR2, SLC38A4, OVGP1, ADI1, APEX2, TPPP, CEPT1, TMOD3, IRF2, VTA1, RPS19BP1, IGLV1-50, RHEBL1, PSMG2, LPGAT1, USP33, HUNK, NETO2, IGLV9-49, ABCA1, OSCAR, CARD8, PARP9, KREMEN1,
ST3GAL4, LPIN3, SOX18, CCL14, MCM7, ABCG1, PRKAG2, MKNK2, RND1, DNTTIP2, APEH, PLA2G15, MIRLET7D, RAET1E, SLC9A6, VPS11, PTBP1, SPRED1, FAM161B, LCP1, HYKK, TAB1, STK17B, COL4A6, TRIP10,
C1S, RNF19B, PMEL, ISCU, FGFR4, HM13, FOXO3, NALF2, DDAH1, ATP11A, RD3, LTV1, MFAP4, CDKN2D, KRT84, POU2F1, HAGH, SUDS3, AGPAT1, TICRR, PAM, TRPS1, NEIL3, PSMB1, ENTPD1,
UBE2D1, BNIP3L, SAMD4B, CARD10, PLAGL2, MAPK7, SLC9A3, ARMC2, TFR2, SAMD7, SMAD5, LCMT2, FMOD, DLAT, COBL, CLK3, GLO1, PSMA7, ARR3, TIMP4, PLXNA4, PDE6G, RNF34, RING1, ABCA7,
SERPINB4, GBA2, RASSF1, SUMO1, COL6A3, SLC9A1, PDS5B, BIN2, CCDC39, BPGM, MNX1, PYM1, PKD1P6, CYP27A1, TMTC1, ECM1, CTNND1, PGAM2, CD1A, CYTH2, TMEM53, NEDD4, FHIT, PYHIN1, ZMPSTE24,
SLCO2B1, NDN, MREG, KLK11, DENND2B, MED19, USP38, STAC3, ERO1B, FZD5, EOMES, CLEC11A, STK10, DCD, ADGRE1, RXFP4, SGK1, TFDP3, BET1, BMP7, TRIM16, NFIL3, SBDS, OLFM4, SCN2A,
MAP2K2, FCER1G, RELB, CPTP, PXYLP1, WDR46, CA3, GCOM1, TFAM, PTBP2, BIN3, DEFB103B, HRH3, PNPLA6, GCAT, CYP2F1, BCO1, LILRB4, ESM1, TPST1, KNTC1, DMBT1, DTD1, YIPF2, PRG3,
LRG1, ZBTB25, PRKCA, IFI27, CYP24A1, SLC22A6, ZC3H12D, ATF6B, TARBP2, PGAM1, RXFP3, DEXI, CRCP, UST, CLTC, EXOSC1, MED8, WASF3, WIF1, ATPAF1, ANKRD54, BCL3, TTC6, SEMA4A, MBOAT2,
ARHGAP21, GUCA2B, SIRT2, ARSI, AKAP9, CTNNAL1, KLHL2, TRIM26, JAML, HYAL1, PLOD1, STMN3, PLAAT3, MED18, OXGR1, METAP2, DAPK2, NUDT3, SLC11A2, NTSR1, PDE6D, MYBL1, DPP8, ABCC8, HIPK2,
SMO, HNRNPA0, CBLIF, WNT7A, KCNJ3, EDC3, TIMM13, SLC75A1, RPE, PEX10, TXNIP, NCEH1, PRMT2, MED6, SIRT4, SLC4A1, CDCA3, NDUFB11, PSG6, FLT4, DCTD, TAGLN2, PKD1, PSMB5, VAMP7,
OAS2, SELENOS, MIR185, TXK, TM6SF1, SFSWAP, PPIA, DFFB, FLAD1, TFE3, CLPS, RASSF6, ZEB1, TAC4, VIPR2, SMARCA2, STAB2, MED22, ADH1B, DKK4, ASCL3, SPATS2L, TRPV5, CD47, EVL,
STAG2, PSMC4, CLEC6A, NMNAT1, CXCR5, RTEL1, AURKAIP1, TIGAR, TMEM67, PSORS1C1, DHX15, STX2, LILRB1, FYB1, PLAAT4, ADA2, NOCT, ETHE1, TRPC3, DOCK11, NKX1-1, SLC25A29, ACADS, RPS19, IFNA10,
CLCN3, ADRA1B, PPP3R1, PRG4, IFNA13, AGAP2, CRPPA, CD53, ELP5, GPR17, STING1, CNTFR, CEACAM6, HBG2, ABCA4, CFD, ETFDH, EIF4B, AADAT, SPR, ZFP36L1, TIAM1, OPRD1, SMURF1, MYH10,
SYNE2, MS4A1, DNM2, BRI3, GPRASP3, MYOT, ISX, NBPF1, CCDC27, CCT2, DNMT3B, TRIM39, INPP5J, MFNG, RALGAPA1, KYAT1, GNPDA1, HMBS, ZNF79, SLC5A3, CDH8, MAPK10, CLEC4E, IGHV3-9, CTSA,
SLC2A10, SERPINA5, RO60, REV3L, SNF8, DDX39B, EARS2, COL14A1, YTHDC1, MITF, SLC35G5, QARS, SLC39A4, VCX, CENPB, CALB2, NARS1, STAT2, RPS6KB2, KIF5A, SMN2, UAP1, MANBA, RSPO2, PTPRE,
WDHD1, VCX2, GP2, FGFRL1, KRTAP1-1, KRTAP1-3, TACC3, TBXT, NABP2, ASPSCR1, ARCN1, MAN2A2, CYP2S1, GPRASP2, SMARCAL1, COPZ1, KPNA4, EMX1, RNF128, NEDD8, SUGP1, SLC16A2, XDH, GIMAP4, WWTR1,
SUPT16H, VCX3B, VSIR, SERPINB11, ASPN, OLAH, SMN1, MIR222, RPS6KA2, DGUOK, UTS2R, KLHL21, CHRNA10, P3H2, GNG8, SURF1, VCX3A, MAN2B1, CENPQ, SLC35B2, CKAP5, KRT10, CDT1, MYL6B, LIMA1,
SNRPD3, STYX, SERPINA13P, HSD11B1, NIPBL, MMP16, INSM1, ZBTB17, PRAMEF6, LEMD3, ARHGEF1, VASH1, ATXN3, ITM2B, FRS2, ZSCAN1, PDIA3, H1-10, DYNLL1, CBX1, ARMC10, CH25H, CLIP1, GART, MLKL,
ELSPBP1, RNASEL, MSRA, HOXB8, SLC6A15, HBZ, KRT5, CELA1, CD28, DLX1, LRMDA, ADAMTS19, ELOC, NAA10, NXF3, SCARF1, HDAC5, CD74, BCL6, NT5C, FAR1, CENPT, BLVRA, FMN1, FMO3,
CASP2, ARAP2, CNMD, ITGA5, PRAMEF10, RINL, ECEL1, ERBB3, TLX3, IFI6, NRN1, CPOX, EFEMP1, NOVA1, FAT2, MAS1, KPNA3, MT1A, ATP1A3, CCDC34, ZNF354B, DUSP6, CUL2, FCAR, HK1,
CYS1, DNAJC10, MUSK, CHIC2, CSH1, TPX2, RAPGEF4, MYO1G, TGFA, GPRASP1, MAP2K7, GGA1, ANGPT4, NUP62, PLEKHB1, SLAMF1, CD5L, NR1H3, PATE1, NAPSA, ASPRV1, DNAJC16, RARRES1, PGLYRP1, IL17C,
SHOX, MAF1, PAX7, RPS6KA1, KRT37, RHOA, BAG2, PBX3, PGM3, HRC, CYB5A, CSH2, SULF1, CNTNAP3, STT3A, RAB10, UBN1, SH3GLB1, PLCG2, SRRM1, MNAT1, MPLKIP, NMS, ANKS1A, WNT2,
SRSF10, RAPGEF1, ASCL1, SULT4A1, BRD1, L3MBTL3, HMCES, FDPS, PLIN5, SNX5, HOXA4, UCP3, ALAS1, CXCL14, ARF5, GALM, AJAP1, BKGD, EFS, XPR1, CXCL16, CA9, TREM2, WTIP, MZF1,
RFX1, CHML, DDR2, BATF3, PSMB2, TRIM46, EMD, PAQR3, AGA, DACT3, KCNJ13, STXBP6, PILRB, C4B, PTPRA, LMTK2, MST1, CHFR, XRCC1, GK, TJP3, KCNRG, HIVEP2, SCAF11, RBM8A,
GGA3, DSC1, PLP1, ANKRD27, NAIP, USP19, TMEFF2, GREM1, RPL13, TPRG1L, SIX6, FBXO15, ASRGL1, SPAG11A, ATP6V0A2, ACRBP, HAPLN3, NOP2, ACVR2B, SPA17, PDGFC, NCF2, DUOXA2, PHF13, CRABP1,
JPT1, SLC52A3, GET4, BCS1L, MOCS2, ALAS2, PGAP3, BBS9, MYH6, AMT, IDH3B, CST2, NFATC3, ATP7B, CAPN5, EIF4EBP1, MARK1, CEP55, CRLS1, GJA1, MOB3B, WNT5B, CNDP1, NPHS1, NLRP1,
CHD7, INSIG1, SRPK3, RAB3B, ZEB2, PI4KB, SLCO2A1, SHKBP1, HES4, ATP7A, NCR1, MYL12B, GABRB1, TARM1, GCNT4, BLM, SNRPD2, HGFAC, G6PC3, TSPYL4, RUNX1, OLIG1, BLOC1S3, IGFBP6, APEX1,
ODC1, KDM8, SDCBP, ST3GAL3, NCAM2, FOXM1, PHF12, CAP1, TNFRSF11A, ST8SIA2, TYMS, SPARC, PRDM2, LFNG, SPAG11B, TRAFD1, MTMR14, RPL22, TTC3, B3GNT1, MYF6, TNFRSF6B, RAB15, CYP26B1, PORCN,
NT5C1A, NPAT, CRABP2, ALAD, CEACAM1, CAND2, GJB6, CDH13, CD200R1, UBB, CRLF1, STPG1, IL18RAP, INSIG2, CD99, MYF5, LVRN, ZKSCAN3, CD244, BHLHE22, TXNDC9, SOX5, ZFP36, FANCB, CYP2C19,
RALB, REG3G, SV2B, ITPR2, PRKACB, NFKBIL1, CARD9, RPAIN, MTO1, ICAM4, ENOSF1, GULP1, HGF, CHMP3, SPATA21, GLRX, HYOU1, ESD, TIPARP, BAG6, CHRDL1, NLRP6, LPCAT2, SAMD11, C9orf72,
CDK1, SNX9, LDHD, ERRFI1, HSPE1, IFNL3, ADGRG3, CHAD, GCNT1, ATRX, EGLN1, LPIN2, RIPK3, HCRT, PLEK2, IGLL1, MRS2, AQP2, ANAPC5, IL12A, DCTN1, DSC3, PRLR, CDC6, PSMB6,
PDE7B, TM4SF1, MTCH2, IKBKE, TRAPPC9, ABHD2, MDH1, NKX6-2, LY86, PLAC1, ISG20, PKN1, ATF3, ADAM9, HSPB7, TRPV6, CER1, TRPC5, ROBO4, TNFSF13, IGLV5-52, NPAS3, PLEKHN1, NPNT, SCNN1D,
SLC22A3, RRBP1, SAE1, TRPC6, CST1, RPTOR, SIRT6, SLC16A1, UBE2D3, LEMD1, GAL, DNM1L, DOCK1, TNFAIP6, MRPL58, RGS8, VPS25, PTGIS, CKAP2, TBC1D23, SLC25A3, FCGRT, S1PR5, KRT14, PRDX2,
OR13F1, DYNC1I2, ID1, B4GALNT2, LCA10, IFNA17, ACAA1, ERN1, ADCYAP1R1, SLBP, MAPKAPK2, CTTN, SCIN, WAC, NF2, RCBTB1, CASS4, MFRP, TFF1, RCAN1, ATRN, HSD11B2, CIITA, MON1A, FBXL19,
PLXND1, CUTA, KCNS3, LCP2, GRHL1, PRSS1, CLDN6, LAMA2, NDFIP2, PYCR1, RBP7, FOXP4, ATF4, RPH3A, SSB, KLRG1, TENT4A, LXN, FRRS1L, GNAQ, SMURF2, FABP5, HLTF, TMBIM6, PLBD2,
EEF1A1, MYL9, SLC30A4, EI24, BMP8B, MAP4, SMAD9, COQ9, LATS1, PPARD, PANX1, IL22RA1, DLL4, CA8, FOXO1, ETV2, MLPH, GRIN2D, COL22A1, KRT7, EVC2, RGS7BP, KLF9, COL25A1, SPMIP6,
ELF5, INSL3, OLFM1, KCNIP4, FOXP1, COL4A5, MAPK8IP3, SDC1, PLPP3, FZD2, HSPBP1, SLC6A6, LNPEP, ATP5PF, GH2, CPEB1, WNT1, TFG, ZFYVE9, TAS2R14, SLC43A2, COX15, DNAJC5, CPE, MDS2,
GRK2, ACAN, DPF2, CPSF3, ARHGAP17, NPTXR, DEGS1, SLC6A20, KCNK15, CSTB, TRPV2, UBA2, SULF2, CYP11B2, POLL, JAM3, MSMB, HSD17B2, PTS, ODF1, DNAJB9, EPB41, ID3, GPRC5A, ATP2A2,
ADGRE3, SDC4, ETS1, DPPA4, MED14, ARHGEF7, OIT3, CLDN10, TNFSF9, ITGAD, PDE1C, APOH, PXN, HOXA5, CSTA, HOXD8, CYP21A2, AMPH, NPC1, KERA, PTGFR, ADAMTS9
